Organism: Homo sapiens
Source: Enrichr library Orphanet Augmented 2021
Set type: genes associated with a disease
Resource: http://www.orphadata.org/

Genes (101):
- CADM4 (cell adhesion molecule 4)
- PPM1E (protein phosphatase, Mg2+/Mn2+ dependent 1E)
- CTXN1 (cortexin 1)
- POU3F2 (POU class 3 homeobox 2)
- CBARP (CACN subunit beta associated regulatory protein)
- ADAM11 (ADAM metallopeptidase domain 11)
- NLGN2 (neuroligin 2)
- ASIC1 (acid sensing ion channel subunit 1)
- DPYSL5 (dihydropyrimidinase like 5)
- TMEFF1 (transmembrane protein with EGF like and two follistatin like domains 1)
- ZIC2 (Zic family zinc finger 2)
- SMIM45 (small integral membrane protein 45)
- TMEM59L (transmembrane protein 59 like)
- DIRAS1 (DIRAS family GTPase 1)
- ASPHD1 (aspartate beta-hydroxylase domain containing 1)
- SULT4A1 (sulfotransferase family 4A member 1)
- PALM (paralemmin)
- KIAA1549 (KIAA1549)
- TYRO3 (TYRO3 protein tyrosine kinase)
- MTSS2 (MTSS I-BAR domain containing 2)
- EFNB3 (ephrin B3)
- SCRT1 (scratch family transcriptional repressor 1)
- REEP2 (receptor accessory protein 2)
- CACNG7 (calcium voltage-gated channel auxiliary subunit gamma 7)
- CASKIN1 (CASK interacting protein 1)
- IL17D (interleukin 17D)
- SYT3 (synaptotagmin 3)
- GDF1 (growth differentiation factor 1)
- PODXL2 (podocalyxin like 2)
- KIF1A (kinesin family member 1A)
- MEGF8 (multiple EGF like domains 8)
- TMEM151A (transmembrane protein 151A)
- SEPTIN3 (septin 3)
- ARHGAP39 (Rho GTPase activating protein 39)
- B4GAT1 (beta-1,4-glucuronyltransferase 1)
- EEF1A2 (eukaryotic translation elongation factor 1 alpha 2)
- CAP2 (cyclase associated actin cytoskeleton regulatory protein 2)
- ARHGEF25 (Rho guanine nucleotide exchange factor 25)
- RCOR2 (REST corepressor 2)
- TMEM179 (transmembrane protein 179)
- C2CD4C (C2 calcium dependent domain containing 4C)
- ANKRD13B (ankyrin repeat domain 13B)
- ADGRB2 (adhesion G protein-coupled receptor B2)
- PRR36 (proline rich 36)
- NYAP1 (neuronal tyrosine phosphorylated phosphoinositide-3-kinase adaptor 1)
- B4GALNT1 (beta-1,4-N-acetyl-galactosaminyltransferase 1)
- TUBB3 (tubulin beta 3 class III)
- KCNQ2 (potassium voltage-gated channel subfamily Q member 2)
- LINGO1 (leucine rich repeat and Ig domain containing 1)
- MGAT5B (alpha-1,6-mannosylglycoprotein 6-beta-N-acetylglucosaminyltransferase B)
- SEZ6L2 (seizure related 6 homolog like 2)
- AIF1L (allograft inflammatory factor 1 like)
- APLP1 (amyloid beta precursor like protein 1)
- MAP1B (microtubule associated protein 1B)
- STXBP1 (syntaxin binding protein 1)
- MSI1 (musashi RNA binding protein 1)
- FBLL1 (fibrillarin like rRNA 2'-O-methyltransferase 1)
- CAMK2N2 (calcium/calmodulin dependent protein kinase II inhibitor 2)
- LRRC4B (leucine rich repeat containing 4B)
- KIF3C (kinesin family member 3C)
- NKAIN1 (sodium/potassium transporting ATPase interacting 1)
- LRP4 (LDL receptor related protein 4)
- SRRM3 (serine/arginine repetitive matrix 3)
- PHF21B (PHD finger protein 21B)
- EXTL1 (exostosin like glycosyltransferase 1)
- B4GALNT4 (beta-1,4-N-acetyl-galactosaminyltransferase 4)
- SNCB (synuclein beta)
- ARNT2 (aryl hydrocarbon receptor nuclear translocator 2)
- NCAN (neurocan)
- CSPG5 (chondroitin sulfate proteoglycan 5)
- CERS1 (ceramide synthase 1)
- DBNDD1 (dysbindin domain containing 1)
- VGF (VGF nerve growth factor inducible)
- MAPK8IP1 (mitogen-activated protein kinase 8 interacting protein 1)
- FAM171A2 (family with sequence similarity 171 member A2)
- DPF1 (double PHD fingers 1)
- RASGEF1C (RasGEF domain family member 1C)
- ASPNAT (aspartate N-acetyltransferase)
- VPS37D (VPS37D subunit of ESCRT-I)
- JPH3 (junctophilin 3)
- BSN (bassoon presynaptic cytomatrix protein)
- NDRG4 (NDRG family member 4)
- DLL3 (delta like canonical Notch ligand 3)
- BRSK2 (BR serine/threonine kinase 2)
- MPP2 (MAGUK p55 scaffold protein 2)
- BRSK1 (BR serine/threonine kinase 1)
- TMEM132A (transmembrane protein 132A)
- RIMS4 (regulating synaptic membrane exocytosis 4)
- MYL6B (myosin light chain 6B)
- C1QL1 (complement C1q like 1)
- FZD9 (frizzled class receptor 9)
- TUBB2B (tubulin beta 2B class IIb)
- ZDHHC22 (zDHHC palmitoyltransferase 22)
- NCS1 (neuronal calcium sensor 1)
- MEIS3 (Meis homeobox 3)
- OBSL1 (obscurin like cytoskeletal adaptor 1)
- DPYSL4 (dihydropyrimidinase like 4)
- CKB (creatine kinase B)
- CAMKV (CaM kinase like vesicle associated)
- PURG (purine rich element binding protein G)
- WASF1 (WASP family member 1)

Gene set: Progressive myoclonic epilepsy type 8 ORPHA:424027
